GO term: T cell receptor binding
Species: Macaca mulatta
Database: Gene Ontology annotations
Description: Binding to a T cell receptor, the antigen-recognizing receptor on the surface of T cells.
Identifier: GO:0042608
Synonyms: T lymphocyte receptor binding; T-cell receptor binding; T-lymphocyte receptor binding; TCR binding
Parent terms: is a signaling receptor binding; is a protein-containing complex binding
Aspect: molecular function
Evidence codes: IEA electronic annotation

Genes annotated directly: enables, IEA (6):
MAMU-E STOML2 LCK DOCK2 MR1 MAMU-DRA
